DNA protection
Xenopus laevis, Gene Ontology annotations

Any process in which DNA is protected from damage by, for example, oxidative stress.

Identifier: GO:0042262
Parent terms: is a DNA metabolic process; is a cellular response to stress
Aspect: biological process
Evidence codes: IEA electronic annotation

Genes annotated directly (2):
- dctpp1.L (dCTP pyrophosphatase 1 L homeolog): acts upstream of or within, IEA
- nudt1.S (nudix hydrolase 1 S homeolog): acts upstream of or within, IEA
